Compounds and their targets, DrugCentral
Organism: Campylobacter jejuni subsp. jejuni serotype O:2

nitazoxanide: Pyruvate-flavodoxin oxidoreductase (Q0P8E1; pKi 4.98; enzyme)
